Set: sensory perception
Species: Homo sapiens
Database: Harmonizome dataset GO Biological Process Annotations 2015
Description: The series of events required for an organism to receive a sensory stimulus, convert it to a molecular signal, and recognize and characterize the signal. This is a neurological process. (Gene Ontology, GO_0007600)
Link: http://amigo.geneontology.org/amigo/term/GO:0007600
Set type: biological process

Genes (546):
OR8H2, THRB, CHD7, PNOC, FXN, CHRNB2, GLRB, DIAPH1, TMIE, TECTA, OR2M4, FAM161A, PDE6D, TJP1, B3GNT2, DRD2, CHRM3, OR5K3, OTOA, OR2S2, CYP1B1, BFSP2, PDC, SLC24A1, OR52D1,
P2RX2, OR5P3, CHRM2, CACNB2, RP2, LCN1, OR5M9, RAB3A, OPRK1, OR5I1, OR14A16, OR10A5, POU4F2, OPN4, LRAT, TIMM9, SOD1, OR51B4, GNAT1, OR10Q1, SLITRK6, SCN3B, TRPV2, NXNL2, MC1R,
GABRB2, COL18A1, CRYBB3, NOB1, OR6C2, CDK5, AXIN1, OR5AN1, AIPL1, NR2E3, CNGB1, CRYBB2, WDR36, MYO5A, GUCY2D, MAP1A, PDE6A, ZIC2, OR8D1, OR5M1, FZD4, SOBP, OR10W1, OR5W2, UBR3,
CACNA1F, TAC1, CHRM5, PKD2L1, GPR52, PKD1L3, BBS5, OR51B5, NAV2, TSHZ3, NMU, SOX14, ZNF354A, GJB3, OR5K1, OR5K4, GRM8, HEXB, LRIG2, CNGA4, PAX2, GNAT3, PGAP1, KCNE1, IAPP,
PDE4A, TH, GRXCR1, TUB, RGR, KIFC3, OR5H14, RP1, PROK2, HPS1, OR8H1, GNG13, SPATA7, CLRN1, CRYZ, SCN10A, OR11L1, GRIN1, PLCB2, ADRA2A, RCVRN, CHM, SPTBN4, CNNM4, RPGRIP1,
OR2D2, OR8B2, OR5K2, GUCA1A, OR8D4, LOXHD1, SERPINB6, HOXB8, COL1A1, CRYBA1, TBL1X, ALDH7A1, OR5D16, OR5B17, ADCYAP1, OAT, PDE6G, OPA1, EFEMP1, CLN8, MYO15A, OR9Q1, BDKRB1, RDH12, MECP2,
POU3F4, CNGA1, EML2, P2RY1, RBP3, BBS9, OR5D13, CNGB3, MYO9A, RDH10, GRM7, GJA3, GABRB3, MME, NDUFB9, LEF1, REEP2, WFS1, ATP2B2, SLC26A4, PENK, DRGX, OR5P2, OR8B12, SIX1,
FGFR1, CHRM4, DRD4, PAX3, OR6A2, NTSR2, OR8B3, SCNN1G, CCKBR, KCNK4, BBS10, DRD3, OR5L2, GJD2, GUCA1C, OR5B12, OR5AS1, OTOS, OR6B2, PPEF2, FBXO11, LRIG1, PDE6H, CACNA1D, WDR1,
HRH2, UCN, OR5J2, P2RX3, OR5M8, TAS1R2, DHRS3, HRH1, OR52A1, OR5F1, OPRD1, ROM1, GRK7, ABCA4, SLC1A3, TTC8, NDP, TAS2R4, TAS2R60, RAX, GNAT2, PRPH2, ARR3, ASIC2, MARVELD2,
KRT12, HMCN1, MYH14, RGS16, GLRA1, DLG2, OMP, NGF, ABCC6, OR52A5, OR1D2, OR8B8, SCNN1B, SFRP5, TAS2R20, CNGA2, DRD5, OR51I2, GJB6, SLC6A3, TIMP3, OR8K3, BBS2, OR51V1, RPE65,
OR14J1, CHRM1, MYO1A, NIPBL, POMK, HRH3, SCN8A, MAPK1, PTGS2, ATP6V0A4, PPT1, GRIN2A, OR5H1, OR5M11, LAMC3, FSCN2, IL12B, WNT10B, GNAL, POU4F1, OR5H2, OR5AU1, NR2E1, ATP8B1, CNR2,
OR51I1, CHRNA4, OR5AR1, RABGGTB, SLC45A2, OBP2B, RGS9, LRTOMT, POU6F2, RABGGTA, OR5B21, TAS1R3, SCNN1D, OR5A2, UNC119, PCDH15, GFY, IRX5, NIPSNAP1, TYR, OPRM1, NCAM2, OR51M1, CDH23, KCNJ10,
DLL4, OTOF, KCNQ1, ASIC1, TRPM5, RS1, OR5AP2, PJVK, SLC17A8, GJB2, RDH8, EYA3, AOC2, CRYGB, AQP4, TIMM8B, GPR161, EPAS1, CDH1, CNR1, OR5B2, TAS1R1, OR9G4, OR8U1, CDKN2D,
POU4F3, NYX, ESPN, ATP6V1B1, EDNRB, OR3A2, ADORA2A, TAAR8, COL4A3, GPX1, KCNQ4, GNAS, AQP1, ALOXE3, CALHM1, TAAR1, IMPG1, ICAM1, TRPV1, OR51B6, DNAJC19, OR8U3, DRD1, ITPR3, TPRN,
OR8G1, SLC24A2, FZD2, CDKN1B, RHO, OR9K2, COL11A2, OR5M10, IMPG2, OR10V1, KERA, PCARE, GSDME, OR8I2, VAX2, USH1C, MRGPRX2, TIMM10, HOXA1, BBS1, RLBP1, OR5C1, RIMS1, RPGR, OR1E1,
MYO6, ADCY3, CRYGA, HRH4, BBS7, NPY1R, OR5B3, USH2A, RDH5, RRH, OR9Q2, OR5A1, MIP, TBX1, TRPM8, CRYGD, SNAI2, TIMM13, SIX6, VSX1, MKKS, OR8K5, GUCA1B, HOXD1, OR6C3,
CABP4, OTOG, CLIC5, TBX18, OR5D18, BBS4, ARL6, TULP1, PDCL, EDN1, CRYBA4, OR8J1, ADGRV1, NLGN2, P2RX4, LAMB2, PITPNA, RPL38, TMPRSS3, TRPM1, KCNA2, GJC1, PAX6, GABRA5, TAS2R3,
HTR4, EYA4, OR1C1, OR8H3, CLN6, TSPEAR, SRRM4, GABRR2, KCNIP3, IFNG, ABLIM1, GNB1, CRX, OR5D14, OR5H6, CRYBB1, OR5AC2, TAS2R5, ASIC3, OR5H15, OPA3, OR5M3, OBP2A, OR8J3, TACSTD2,
LUM, CYP4V2, OPN1SW, OR4D1, GUCY2F, OR10A3, CNTN5, GPR143, KPTN, MYO7A, GPR179, OR5L1, NRL, OR8K1, COCH, NDN, CRYGC, CRYM, EDNRA, ATXN7, WHRN, RETREG1, OR8A1, P2RX7, GJB4,
OR10J1, OR14C36, SPRY2, BARHL1, TAAR6, IL1RN, CDH3, OR9I1, OR6P1, SIX3, OR8D2, RAX2, COL2A1, ADRB1, PDE6C, SAG, VSX2, BEST1, C5AR1, SLC52A3, FAM107B, ZNF513, TULP2, UCHL1, OR8B4,
EYA1, COL11A1, CEACAM16, RIPOR2, GPR21, OCLM, GRM1, GJA8, OTOR, OPRL1, MAPK3, TRPA1, OR7A5, PRR4, GIP, OR1D5, GBX1, OR6B3, OR5AK2, BEST2, SLC26A5, CEMIP, CNGA3, TFAP2A, OR1E2,
TRPM3, GJC3, OR13A1, OR6Q1, OPN5, RD3, OR1Q1, SLC24A4, CASP3, GRK1, USH1G, MYO3A, BTBD9, OR14I1, TGFBI, PDE6B, SCNN1A, PRCD, CLDN19, TAAR2, MYO3B
